# citrate:2-oxoglutarate antiporter activity

Organism: Aspergillus nidulans FGSC A4
Source: Gene Ontology annotations
Aspect: molecular function
Evidence codes: IEA electronic annotation

Enables the transfer of a solute or solutes from one side of a membrane to the other according to the reaction: citrate(out) + 2-oxogluarate(in) = citrate(in) + 2-oxogluarat(out).

Genes annotated directly (1):
- ANIA_08274 (putative mitochondrial DNA replication protein (Yhm2)): enables, IEA

Identifier: GO:0180056
Parent terms: is a alpha-ketoglutarate transmembrane transporter activity; is a antiporter activity; is a citrate secondary active transmembrane transporter activity
